Compound: PD216805
Species: Homo sapiens
Database: Probes & Drugs

Targets (14):
- SMN1 (survival of motor neuron 1, telomeric): biochemical pActivity 4.65
- CASP8 (caspase 8): biochemical pActivity 4.36
- ATG4B (autophagy related 4B cysteine peptidase): biochemical pActivity 5.25
- KMT2A (lysine methyltransferase 2A): biochemical pActivity 4.6
- L3MBTL1 (L3MBTL histone methyl-lysine binding protein 1): biochemical pActivity 4.9
- CASP6 (caspase 6): biochemical pActivity 6.36
- TDP1 (tyrosyl-DNA phosphodiesterase 1): biochemical pActivity 4.2
- PLA2G1B (phospholipase A2 group IB): biochemical pActivity 5.71
- POLB (DNA polymerase beta): biochemical pActivity 4.95
- MEN1 (menin 1): biochemical pActivity 4.6
- CASP3 (caspase 3): biochemical pActivity 4.41
- CTDSP1 (CTD small phosphatase 1): biochemical pActivity 5.03
- BLM (BLM RecQ like helicase): biochemical pActivity 4.8
- ALDH1A1 (aldehyde dehydrogenase 1 family member A1): biochemical pActivity 4.9
